Organism: Homo sapiens
Source: Comparative Toxicogenomics Database

Marker or mechanism genes (43):
- ABCB1A: PMID 16844662
- ABCC1 (ATP binding cassette subfamily C member 1 (ABCC1 blood group)): PMID 16330681
- ABCC2 (ATP binding cassette subfamily C member 2): PMID 16330681
- ADRA2A (adrenoceptor alpha 2A): PMID 16844662
- AGT (angiotensinogen): PMID 19373235
- AHR2: PMID 20605646
- ALB (albumin): PMID 24309158
- APEX1 (apurinic/apyrimidinic endodeoxyribonuclease 1): PMID 22262564
- ATP2A2 (ATPase sarcoplasmic/endoplasmic reticulum Ca2+ transporting 2): PMID 19328205
- ATP5ME (ATP synthase membrane subunit e): PMID 16844662
- ATP5PF (ATP synthase peripheral stalk subunit F6): PMID 16844662
- B2M (beta-2-microglobulin): PMID 16844662
- BSN (bassoon presynaptic cytomatrix protein): PMID 16844662
- CRP (C-reactive protein): PMID 17388968
- CYBA (cytochrome b-245 alpha chain): PMID 16330681
- HADHB (hydroxyacyl-CoA dehydrogenase trifunctional multienzyme complex subunit beta): PMID 17116638
- HDAC1 (histone deacetylase 1): PMID 18625706
- HDAC3 (histone deacetylase 3): PMID 18625706
- MIR21 (microRNA 21): PMID 29355689
- MIR34A (microRNA 34a): PMID 25448438
- NCF4 (neutrophil cytosolic factor 4): PMID 16330681
- NPPB (natriuretic peptide B): PMID 18004637
- PNPLA2 (patatin like domain 2, triacylglycerol lipase): PMID 21585347, 23867907
- PON1 (paraoxonase 1): PMID 28396702
- PPP2CA (protein phosphatase 2 catalytic subunit alpha): PMID 15247211
- PSMA2 (proteasome 20S subunit alpha 2): PMID 16844662
- PTGIR (prostaglandin I2 receptor): PMID 16154102
- RAC2 (Rac family small GTPase 2): PMID 16330681
- RARG (retinoic acid receptor gamma): PMID 26237429
- S1PR2 (sphingosine-1-phosphate receptor 2): PMID 16844662
- SCO1 (synthesis of cytochrome C oxidase 1): PMID 23345593
- SFRP1 (secreted frizzled related protein 1): PMID 30377735
- SIRT1 (sirtuin 1): PMID 23217256
- SLC4A3 (solute carrier family 4 member 3): PMID 16844662
- SPP1 (secreted phosphoprotein 1): PMID 23558518
- TCF4 (transcription factor 4): PMID 16844662
- TH (tyrosine hydroxylase): PMID 9822156
- TIMP1 (TIMP metallopeptidase inhibitor 1): PMID 23558518
- TNNI3 (troponin I3, cardiac type): PMID 19549929
- TNNT2 (troponin T2, cardiac type): PMID 17848144
- UNC45B (unc-45 myosin chaperone B): PMID 17189627
- VEGFA (vascular endothelial growth factor A): PMID 16844662
- XDH (xanthine dehydrogenase): PMID 17217956

Therapeutic target genes (6):
- CSF3 (colony stimulating factor 3): PMID 19429242
- EPO (erythropoietin): PMID 16707910
- GCG (glucagon): PMID 3277781
- HSPB6 (heat shock protein family B (small) member 6): PMID 18948619
- MT2A (metallothionein 2A): PMID 16144979
- OGG1 (8-oxoguanine DNA glycosylase): PMID 21873502

Disease: Heart Diseases
Identifier: MESH:D006331
